Gene list: PMC7893923-13058 2021 1402 MOESM1 ESM.xlsx-533 Genes Up-Down-Up HCC1428-Unnamed 1
Species: Homo sapiens
Database: Enrichr library Rummagene signatures
Study: PMC7893923
Set type: gene sets mined from supplementary tables of open-access papers
Resource: https://rummagene.com/

Labelled up (468):
POLD3, HELLS, GPRIN1, ABCE1, DSCAM, CMC2, TUBA3D, SEPTIN3, SLC19A1, OLFM1, RFC2, ZNF836, RAD51, TNFRSF10D, MCM7, PARP2, TYMS, CT45A5, GOLM1, SLC25A28, CDC45, E2F3, NEMP2, ANKRD13B, RNF157,
CACNG4, CYB561, PTPDC1, CT45A9, FANCG, TSPAN5, GINS1, MAGEA12, FANCD2, PLSCR1, PDE8A, FBL, POLE2, TLCD3A, COPS3, FAM86B2, PUS7, RPL39L, PFKP, MAGEA11, FJX1, CCND3, SCML2, ALDH1B1, GALNT14,
TUBG1, TNFRSF10C, SLC9B2, CEBPG, L3HYPDH, OLFML3, SKA3, GAREM2, RFC5, TRIM14, JPH1, SACS, NOP16, RBFA, SLC4A7, KHDRBS3, CTPS1, MTHFD1, DGAT2, NUP93, DONSON, NAA10, VRK1, NEIL2, CHEK1,
TTC13, BRIX1, CEP152, QSOX2, SLCO4A1, PLOD2, LYRM4, INPP4B, CDKL1, MCOLN2, ABCG2, HSPA12A, CCNB1IP1, PSAT1, FABP5, TAF4B, KATNAL1, UBE3D, PSTPIP2, ETS2, TOR3A, EPAS1, SPATA13, RFWD3, KRABD5,
MAGEA2B, FAM241B, E2F1, CCP110, CHSY1, MMS22L, SFXN4, URB2, RFC3, LRP12, ZGRF1, NCAPD3, FAM86B1, PLCG1, CHAF1B, DHRS2, NOLC1, PPAT, TMEM17, SCFD2, TMEM109, SLF1, NDUFAF2, RBL1, GEMIN4,
TTPA, RNF166, KIF24, CPAP, CHCHD3, MMD, HSPH1, AUNIP, TMEM97, CABLES2, ERFE, TMEM147, CMSS1, GINS4, TMCC2, MCM2, ARHGAP22, FANCC, EIF4A1, MAPKAPK3, MAGEA6, PDCD2L, PTDSS1, SEL1L3, IL17RB,
ZNF841, RNF144A, E2F8, TNFRSF10A, SLC25A15, SLC19A3, LOXL3, ORC1, MCMBP, FANCB, ZDHHC23, CLPB, PSMG1, RRM2, CDC25A, RNASEH2B, DDX56, ZDHHC9, LETM1, SFR1, CYP1B1, PRELID1, NUCLEOLIN, DPY19L1, GNAZ,
LIN9, MRPL52, ODC1, MIMS1, MAGEA2, CT45A1, TRIM36, DCBLD1, ARHGEF4, PRKD3, GMNN, FBLN1, CHAC2, EXO1, RELT, PRDX4, MELK, NR2C2AP, PDSS1, MTFP1, CT45A10, LARP1B, DDX21, XRCC2, PKMYT1,
NXT1, TSEN54, RFC4, NUDT11, SRSF7, HSPA8, ARHGAP44, ADCY1, RPN2, GLB1L2, HPRT1, NAA16, PSMG3, MTFR2, TRAP1, KPNA3, SND1, DHX35, ABCF2, CENPQ, PDCD11, MNS1, RIMS4, BLM, HPSE,
CDCA5, MEIOC, IMPA2, GNB5, TTC7A, CCT7, FEN1, METTL1, NANP, NDUFAF4, DLX3, RASGEF1A, LRP8, MAGEA1, ECE2, TRIP13, MAGEA9, WDR76, PCNA, RPL22L1, MCM8, MAP3K21, PELI3, HSPA4L, CT45A8,
MMP15, MFHAS1, MCM3, ANKS6, HS6ST2, CDC6, DHRS13, MCM10, DSN1, CILP2, DLL3, MCM6, PCLAF, CCT5, CT45A2, METTL3, SLC25A19, CSPG5, HSPD1, ICMT, FAM81A, ELOVL3, FANCI, ZNF367, GINS2,
CCDC15, PPP1R12B, LYAR, MAP6D1, RDX, BRCA2, PRELID2, DNA2, NASP, POLR3G, HASPIN, INTS7, MTARC1, TXNDC5, FARSB, UGT8, PNPT1, COPS9, TIPIN, EPHA2, MTHFD1L, MCTS2, SHOC1, RAD54L, NOD1,
NUDCD1, NRCAM, MASTL, PAK1IP1, DCAF13, UFD1, TSPAN33, VKORC1, RANBP1, MAGEA9B, TIMM8A, BRCA1, LIN54, MAGEA8, KCNK13, IMP4, IKZF1, AKAP1, POLA2, CHAF1A, CGAS, NPM3, TUBA3C, PTRH2, ATAD5,
BRIP1, TTYH2, ABCF2-H2BK1, LYSMD2, PLK4, MAGEA4, CDCA7, NEIL3, DTL, SLBP, SLC25A5, FN3KRP, NOC3L, KIF15, XRCC3, NCAPG2, NCS1, TAF5, SOAT1, SV2A, GPC1, SLC6A11, SCCPDH, EME1, NTAQ1,
ESCO2, MAT1A, CT45A7, SMYD5, MGAT5, NPTX2, POLR3K, MRTO4, AEN, RAB5IF, PLEKHO2, GLRX2, OAF, NUP155, EXOSC2, PPRC1, CLSPN, RHBDF2, SLC16A1, RPF2, CCNE2, POLE4, ANKRD44, TNFRSF12A, PNP,
NQO2, GMPS, GINS3, CDT1, GUCY1B1, MTERF3, RAD18, SYBU, ZWILCH, NUDT10, SMPDL3B, RIBC2, PID1, GOLIM4, MAGEA10, PRIM2, PSMC3IP, ERCC6L, TIMM21, GBA2, LPAR3, TOE1, BYSL, TEDC2, ADCY3,
BUD23, TNFRSF10B, FAM162A, LTV1, NME1, CENPO, PLXNA4, CT45A6, ATAD2, IQCC, FHL2, HROB, TIFA, DSCC1, TIMM17A, GNG4, ZNF503, SH2D2A, TRAIP, MSI1, LRRC59, E2F2, IARS1, FADS1, TWNK,
ASF1B, DCLRE1B, RPP25, PIM1, PM20D2, INSM1, POLR1E, BMP7, CHRNA5, MAGEA3, FKBP5, FAM222A, POLA1, CT45A3, HNRNPAB, AP1S3, EEF2KMT, IFFO2, IMPDH2, RMI2, GGH, PRPS2, RMI1, HPDL, POLR1B,
ZWINT, FABP5P3, OGFOD1, CCDC86, DDHD1, SPATS2L, ZNF267, IL4R, ORC6, ZNF880, MRPL36, RAB6B, CTSC, EIF5A2, AP3M2, SEC14L2, MCM5, ATP1B1
